# Gamma-carboxylation, transport, and amino-terminal cleavage of proteins

Organism: Rattus norvegicus
Source: Reactome, Enrichment Map gene sets
Note: members projected from human orthologs

Genes (11):
Pros1, F2, Gas6, Proc, Bglap, F9, Furin, Ggcx, F7, F10, Proz

Identifier: R-RNO-159854.1
